Disease: spermatogenic failure 71
Species: Rattus norvegicus
Database: Rat Genome Database disease ontology annotations
Description: A spermatogenic failure characterized by nonobstructive azoospermia that has material basis in homozygous mutation in the ZSWIM7 gene on chromosome 17p12.
Identifier: DOID:0070570
Synonyms: SPGF71
Parent terms: is a autosomal recessive disease; is a spermatogenic failure
Evidence codes: ISO sequence orthology

Genes annotated directly (1):
- Zswim7 (zinc finger, SWIM-type containing 7): ISO from OMIM; ISO from ClinVar PMID:25741868
